removal of superoxide radicals
Pseudomonas aeruginosa PAO1, Gene Ontology annotations

Any process, acting at the cellular level, involved in removing superoxide radicals (O2-) from a cell or organism, e.g. by conversion to dioxygen (O2) and hydrogen peroxide (H2O2).

Identifier: GO:0019430
Synonyms: cellular detoxification of superoxide radicals; removal of O2-; removal of oxygen free radicals
Parent terms: is a superoxide metabolic process; is a cellular oxidant detoxification; part of cellular response to superoxide
Aspect: biological process
Evidence codes: IBA biological aspect of ancestor; IDA direct assay; IEA electronic annotation

Genes annotated directly (4):
- sodA: involved in, IDA PMID:8244935; IBA
- sodB (superoxide dismutase): involved in, IEA
- trxB1 (thioredoxin reductase): involved in, IEA
- trxB2 (thioredoxin reductase): involved in, IEA
